cell cycle variant
Caenorhabditis elegans, WormEnrichr library Phenotype GeneRIF Predicted zscore

Set type: genes predicted for the term from their co-expression with genes already linked to it

Genes (200):
phf-10, cdt-1, wapl-1, act-2, C01G6.3, hat-1, capg-1, rpb-3, brc-1, npp-21, clsp-1, lex-1, gsox-1, hrpf-2, pola-1, crn-1, lin-35, plk-1, hsr-9, T07F8.4, chk-1, sys-1, scc-1, pold-1, wdr-5.1,
swsn-2.2, ndc-80, bub-3, npp-5, F12F6.1, unc-59, ari-1.4, unc-71, rfc-3, orc-4, ZK1053.4, icp-1, attf-2, sgo-1, ulp-2, sdc-1, sin-3, smc-4, inx-3, cdk-1, scc-3, pcn-1, nasp-2, ubr-5, dpl-1,
rsp-2, bmk-1, pole-1, mes-4, pot-1, mel-28, isw-1, cyb-1, top-2, sur-2, wdr-5.3, rsp-6, mcm-7, htz-1, spdl-1, meg-4, npp-8, ung-1, dpy-28, sup-17, mcm-3, tbb-1, snfc-5, efl-1, unc-37,
mrg-1, smc-3, smrd-1, xpo-1, gfl-1, gpr-2, F13A7.14, brf-1, zyg-12, rfc-2, tim-1, hel-1, dsh-2, snpc-4, mcd-1, rae-1, jhdm-1, F59E12.1, vrk-1, T24D1.2, citk-1, apr-1, hcp-2, cdt-2, rsa-2,
swsn-6, orc-5, dnsn-1, mig-14, swsn-9, cdl-1, pqn-59, swsn-4, mei-1, F40F8.11, ing-3, pig-1, ccep-97, lsd-1, T19H12.2, hcp-6, C50F2.2, cec-8, mre-11, ctf-4, ergo-1, tba-1, dpff-1, hcp-1, pbrm-1,
C49F5.6, kle-2, C08F8.3, Y53F4B.9, C35E7.5, cyk-4, orc-1, lin-54, npp-10, emb-5, psf-3, F54D5.5, ced-9, nrd-1, lin-65, mip-2, spt-16, capg-2, chdp-1, zen-4, T05H10.4, skp-1, tres-1, klp-19, dscc-1,
fzy-1, citk-2, dut-1, stip-1, hcp-4, mbtr-1, aspm-1, par-3, hpl-2, glp-1, fcd-2, tam-1, swsn-7, hcf-1, jmjd-2, set-1, him-1, mcm-10, cdc-5L, cya-1, hmp-2, sas-6, mcm-4, ccr-4, set-21,
par-2, cec-5, pcmd-1, nefr-1, mcm-2, rnr-1, mis-12, ani-1, rcor-1, ced-4, rha-1, hrpa-1, div-1, pri-1, meg-3, drsh-1, B0205.1, let-418, rif-1.1, wee-1.3, npp-3, C50B6.3, usp-48, gon-4, sftb-1
